Gene set: mmu-miR-532-3p
Species: Mus musculus
Database: Enrichr library miRTarBase 2017
Set type: experimentally supported targets of a microRNA
Resource: http://mirtarbase.mbc.nctu.edu.tw/

Genes (23):
Maoa, Trim60, Tbc1d8b, Ky, Bicd2, Kcnk6, Arhgap23, Pcdhb4, Ptp4a3, Hspb7, Wdr25, Nav2, Cntn2, Oxsm, Depdc5, Eif4g2, Angel2, Larp1, Cx3cr1, Grap, Tmem38b, Ptprj, Btrc
